Cell type: Circulating progenitor cell, Blood
Species: Homo sapiens
Database: CellMarker 2.0
Papers: Depletion of circulating progenitor cells precedes overt diabetes: a substudy from the VA enhanced fitness trial. Journal of diabetes and its complications 2013 (PMID 24055327)
Tissue: Blood
Condition: normal

Marker genes (3):
- PROM1 (prominin 1): reported as CD133; experiment (PMID 24055327)
- ALDH: experiment (PMID 24055327)
- CD34 (CD34 molecule): experiment (PMID 24055327)
